# Syt11

Organism: Mus musculus
Source: miEAA, miRTarBase mature

microRNAs (15):
- mmu-let-7b-5p
- mmu-miR-149-5p
- mmu-miR-17-5p
- mmu-miR-1971
- mmu-miR-1981-5p
- mmu-miR-19b-3p
- mmu-miR-3092-3p
- mmu-miR-3110-5p
- mmu-miR-324-3p
- mmu-miR-5125
- mmu-miR-541-5p
- mmu-miR-696
- mmu-miR-758-3p
- mmu-miR-7b-5p
- mmu-miR-9-5p
